# toll-like receptor 2 signaling pathway

Organism: Rattus norvegicus
Source: Gene Ontology annotations
Aspect: biological process
Evidence codes: IBA biological aspect of ancestor; IEA electronic annotation; ISO sequence orthology

The series of molecular signals initiated by a ligand binding to toll-like receptor 2.

Genes annotated directly (6):
- Hmgb1 (high mobility group box 1): involved in, ISO
- Irak1 (interleukin-1 receptor-associated kinase 1): acts upstream of or within, ISO | involved in, IBA; IEA; ISO
- Pik3ap1 (phosphoinositide-3-kinase adaptor protein 1): involved in, IEA; ISO
- Ripk2 (receptor-interacting serine-threonine kinase 2): acts upstream of or within, ISO
- Tlr2 (toll-like receptor 2): involved in, ISO
- Tnip2 (TNFAIP3 interacting protein 2): involved in, IEA; ISO

Shown not to apply (1):
- Lgals5 (galectin 5): involved in, ISO

Identifier: GO:0034134
Synonyms: TLR2 signaling pathway; toll-like receptor 2 signalling pathway
Parent terms: is a cell surface toll-like receptor signaling pathway
